# regulation of RNA splicing (GO:0043484)

Organism: Caenorhabditis elegans
Source: WormEnrichr library GO Biological Process GeneRIF Predicted zscore
Set type: genes predicted for the term from their co-expression with genes already linked to it

Genes (200):
sipa-1, dpy-22, unc-33, lin-17, chd-7, crb-1, unc-70, sax-7, nsy-1, nca-2, cdh-1, cam-1, mapk-15, plx-2, unc-31, daf-19, F25F8.1, lrk-1, egl-19, aex-3, daf-3, Y50D7A.8, Y67D8C.9, Y73F8A.5, cls-3,
syg-2, unc-73, gbb-1, dyf-2, F46H5.4, olrn-1, nhl-3, slo-1, B0198.3, W03G11.4, hst-3.2, src-1, syg-1, cest-19, plx-1, cdh-9, gei-8, unc-10, pac-1, sea-2, mig-38, ptrg-1, vab-3, qui-1, set-16,
magi-1, ten-1, unc-34, F54C8.6, sma-9, C14A11.2, daf-1, C35E7.4, gpa-7, cnt-2, igcm-2, cbp-1, pqn-80, let-526, cdh-4, F26F12.3, gei-4, mig-15, wdfy-3, trp-2, sad-1, unc-16, C33D9.5, grk-1, ccb-1,
toca-1, unc-103, nrx-1, dlg-1, rgs-6, sax-3, sdn-1, unc-26, egl-2, ncam-1, lin-14, nlr-1, ZK265.7, R04E5.8, cdh-3, jip-1, unc-80, F32B5.7, T28D6.4, unc-7, unc-40, max-1, lin-59, fmil-1, cpna-5,
syd-2, F07C6.4, cmk-1, ssl-1, frm-3, unc-6, C06B8.7, pqn-87, pag-3, unc-41, gogo-1, lad-2, zfp-1, F54E4.3, coh-1, ebax-1, ctbp-1, unc-79, ldb-1, jmjd-3.1, dpy-21, zoo-1, zfh-2, dgk-3, jnk-1,
unc-13, rig-1, unc-53, chd-3, K09F5.6, F28E10.1, set-19, zag-1, F10E7.9, egl-30, mpz-1, unc-44, stn-1, rpi-2, syd-1, grdn-1, twk-39, vab-15, rbf-1, apa-2, afd-1, ttx-1, F33G12.6, dep-1, shn-1,
pqn-41, R10F2.5, anoh-2, ZK287.1, elks-1, dys-1, miz-1, ptp-3, madd-2, dgk-1, tba-5, dip-2, che-3, jac-1, spc-1, F47G4.4, efn-4, ddr-2, Y43F8C.3, sup-37, ckk-1, vps-50, hmr-1, Y39G10AR.11, daf-5,
F39C12.1, ceh-44, twk-2, din-1, Y64G10A.7, C29H12.6, cla-1, ncx-3, sam-10, mab-20, egl-27, marc-5, T04C9.1, vab-1, agr-1, fmi-1, gpb-1, unc-2, rpm-1, cfi-1, Y54G2A.26, bug-1, lrch-1, tol-1, ptp-1
